MP_ABNORMAL_RADIAL_GLIAL_CELL_MORPHOLOGY
Mus musculus, MSigDB 2026.2.Mm, Mammalian Phenotype Ontology

any structural anomaly of the supporting cells of the developing central nervous system that guide neuronal migration during development and exchange metabolites with developing and migrating neurons; these cells differentiate into astrocytes and some neuronal types in the adult

Exact source: MP:0003648

Members (43):
Adgrg1, Adrb2, Aipl1, Atoh7, B4gat1, Bloc1s2, Cbs, Cdkn1b, Crb1, Crppa, Dmd, Dync1h1, Eml1, Fkrp, Foxc1, Foxg1, Foxp2, Gatad2b, Gli3, Gnat2, Gpr34, Hes5, Hspg2, Itgb8, Lama1,
Lamb2, Lamc1, Map3k1, Neurod1, Neurog2, Nr2e1, Nrg1, Pafah1b1, Pde6b, Plxnb2, Pomgnt1, Pomgnt2, Prph2, Rora, Rs1, Syne2, Tmem161b, Wdfy3
